GO term: beta-fructofuranosidase activity
Species: Saccharomyces cerevisiae S288C
Database: Gene Ontology annotations
Description: Catalysis of the reaction: a fructofuranosylated fructofuranosyl acceptor + H2O = a non fructofuranosylated fructofuranosyl acceptor + a beta-D-fructofuranoside.
Identifier: GO:0004564
Synonyms: beta-D-fructofuranoside fructohydrolase activity
Parent terms: is a hydrolase activity, hydrolyzing O-glycosyl compounds
Child terms with annotated genes: sucrose alpha-glucosidase activity (4)
Aspect: molecular function
Evidence codes: IDA direct assay; IEA electronic annotation; IMP mutant phenotype; RCA reviewed computational analysis

Genes annotated directly (1):
- SUC2 (beta-fructofuranosidase SUC2): enables, IMP PMID:2834091; IDA PMID:363706; IDA PMID:3902817; IEA; 1 more

Further genes annotated to more specific terms (3):
- IMA1 (oligo-1,6-glucosidase IMA1)
- IMA2 (oligo-1,6-glucosidase IMA2)
- IMA3 (oligo-1,6-glucosidase IMA3)
